Cell type: Memory T cell, Aorta
Species: Mus musculus
Database: CellMarker 2.0
Cell Ontology: CL:0000813
Papers: Pro-efferocytic nanoparticles are specifically taken up by lesional macrophages and prevent atherosclerosis. Nature nanotechnology 2020 (PMID 31988506)
Tissue: Aorta
Condition: normal

Marker genes (5):
- CD45RO: experiment (PMID 31988506)
- Il2ra (interleukin 2 receptor, alpha chain): reported as Il2r; experiment (PMID 31988506)
- Ptprc (protein tyrosine phosphatase receptor type C): experiment (PMID 31988506)
- Il7r (interleukin 7 receptor): reported as CD127; experiment (PMID 31988506)
- Cd3g (CD3 antigen, gamma polypeptide): experiment (PMID 31988506)
